# TBX15 (T-box transcription factor 15)

Organism: Homo sapiens
Source: DoRothEA, low-confidence levels D and E
Confidence scale: A (highest, curated) to E (lowest, predicted from motifs or co-expression)

Confidence E, positive mode of regulation (620):
AADACL3 ABCB11 ABCC1 ABHD3 ABI3BP ABR ACACB ACER2 ACTL9 ADAMTS1 ADAMTS15 ADAMTS2 ADAMTS5 ADGRD1 ADGRE5 ADTRP AEBP1 AFAP1 AFAP1L1 AGTR1 AKAP12 AKR1C1 ALDH4A1 ALKAL2 ALX4
AMPD1 ANGPTL1 ANKLE1 ANKRD28 ANKS3 ANPEP AOX1 AP1B1 APBA3 APBB1 APOBEC1 APOLD1 AQP7 ARHGAP10 ARHGAP17 ARHGAP45 ARHGAP6 ARHGEF10L ARRDC2 ASXL2 ATL3 ATP10A ATP1A2 ATP2A1 ATP5IF1
ATRAID AXL AZU1 BANF2 BCL2L13 BCL6 BCR BDNF BEND7 BEST1 BICC1 BICDL2 BMP2 BORCS8-MEF2B BRD10 BRD4 BRME1 C16orf54 C1QL3 C1QTNF1 C1R C1S C3 C6 CACNA1S
CACNA2D1 CACNA2D4 CACNB2 CALML3 CALML6 CAMSAP3 CARS1 CASTOR1 CBLB CCDC144A CCDC154 CCDC27 CCDC73 CCL25 CCM2L CDH18 CDKN2A CDO1 CDRT15L2 CELA3A CELA3B CELF2 CEP192 CEP20 CEP85
CEP89 CFAP298 CFAP74 CFH CFL2 CGREF1 CHCHD10 CHD5 CHEK2 CHID1 CHRDL1 CHST12 CHST7 CIB3 CIDEC CKMT2 CLEC4A CLEC4G CLIP3 CLN3 CLTCL1 CNOT10 CNOT8 CNRIP1 CNTFR
COL28A1 COMP COMT CPM CPZ CRNKL1 CTNS CUTC CYP4F11 CYTH3 DAAM2 DAGLB DAND5 DAPK3 DBNDD1 DCDC1 DCLRE1C DCN DCTN6 DDI2 DDR2 DDX39A DECR2 DEFB119 DEFB135
DENND5B DEPDC5 DGCR2 DHRS7B DIO3 DNMT1 DNMT3B DOCK8 DOCK8-AS1 DSE DSG1 DTX4 DVL2 EARS2 EBF2 EDDM3B EGFR EIF2AK1 EIPR1 ELFN1 EMC1 EMX2 ENTREP2 EPN2 EPS8
EQTN ERAL1 ERC1 EVA1C EVI2A EXOSC10 EYA4 FABP3 FAM9B FASTKD5 FBLN2 FBN3 FBXO31 FBXO42 FGR FHIP2B FHL5 FIBIN FLNC FLT1 FMOD FOCAD FOXA2 FOXO1 FOXO3
FRMD4A FSCN1 FSTL1 FUT6 GALNT13 GALNT15 GGCT GGT5 GHR GJA4 GLIS2 GLOD4 GLUL GPD1 GPD1L GPR143 GPR33 GPR78 GPRC5A GPSM3 GREB1 GRIN3B GRIP2 GRM7 GRPR
GSTT2B GZMM H2BC5 HADHA HADHB HDAC11 HERC2 HHATL HIF3A HIVEP1 HLA-DRB1 HNRNPC HNRNPCL1 HOXA3 HOXC10 HOXC9 HP1BP3 HPCAL1 HPS4 HRC HRH1 HS6ST3 HSH2D HSPB7 IAPP
IDH3B IDUA IFT140 IGF1 IGF2 IL3RA INS-IGF2 IPO7 IQANK1 IRAK3 ISM1 ISOC1 ITGA5 ITGA8 ITGBL1 JADE1 JAGN1 KANK1 KANK2 KCNJ11 KCNK17 KCNQ1 KCNT2 KCTD13 KDM1B
KDM4C KIF13A KIF13B KIF17 KIF1B KLHL40 KPNA6 KRTAP5-1 KSR1 LAG3 LAMA2 LATS2 LDAF1 LDB2 LDB3 LDHC LDLR LETM1 LGALS9B LGR5 LIN7A LMCD1 LMNB2 LONRF1 LOX
LPAR5 LPL LSM2 LTA LUC7L LY6G6C LZTS1 MAN1A1 MANSC4 MAP1LC3B MAP3K3 MAP7D3 MASP2 MED15 MEDAG MFAP5 MGP MICAL2 MICAL3 MICALL2 MICB MIER2 MISP MLIP MMP14
MMP26 MOCS1 MPRIP MRI1 MRTFB MSGN1 MTCL1 MTHFD2 MTMR14 MTMR3 MTPAP MTRNR2L4 MTSS1 MYBPC1 MYH1 MYL1 MYL11 MYL2 MYL3 MYLK2 MYO15A MYOCD MYOZ1 N4BP2L2 NAA60
NAV2 NCBP3 NCOR1 NETO1 NEURL4 NFATC2IP NFATC4 NHERF2 NID1 NIPA2 NIPAL3 NMT2 NNMT NOL7 NPPA NPW NRCAM NSD2 NSUN2 NUCB2 OBSCN OLAH OLFM1 ONECUT3 OR10A2
OR10H5 OR1E1 OR2C1 OR52E8 OR7E24 OSBPL10 OSBPL1A OTOA OTOG OTUD3 PABPN1 PAX6 PCSK4 PDCD6 PDLIM2 PDSS1 PDZD2 PEX14 PGAP2 PHLDB2 PLB1 PLCB4 PLD6 PLK5 PLPP1
PMP22 PNP PNPLA2 PODN POLN PPARG PPIL2 PPP1R1A PPTC7 PRAG1 PRICKLE2 PRKAR1B PRKAR2B PRKCSH PRM3 PRR16 PRR36 PRTN3 PTEN PTPN11 PTPRG PTPRM PXDN R3HDM4 RAB11FIP4
RAB3D RADIL RAI2 RANGRF RASSF2 RBMS3 RBPMS RCAN3 RGS12 RHOU RIPOR2 RNASE6 RNF115 RNF138 RNF151 ROCK2 RPL27A RPL32 RRM1 RTBDN RUSF1 RYR1 SALL2 SAMD11 SARM1
SAT2 SCARA5 SCIMP SCN4A SDCBP SEC14L5 SELENOM SERPINB6 SERPINF1 SERPINF2 SERPING1 SESTD1 SEZ6 SGSM2 SH3BP5 SH3PXD2B SHOX2 SIM1 SINHCAF SIRT3 SIX1 SIX2 SLC17A2 SLC23A2 SLC25A22
SLC25A33 SLC25A52 SLC2A14 SLC2A4 SLC2A5 SLC30A3 SLC35E2B SLC46A1 SLC7A1 SLC7A2 SLITRK4 SMARCA4 SMIM22 SMIM24 SMIM3 SMOC1 SMPD1 SNX10 SORBS1 SOX13 SPATA13 SPATA21 SPATA31H1 SPIRE1 SPOCK1
SREBF1 SRL SRPX SSH2 STON1 SUGP2 SUSD3 SVEP1 SYT9 SZRD1 TACC1 TADA3 TAF4B TAOK1 TAOK2 TBC1D14 TCEAL5 TCEANC TCF3 TCF7L2 TCN2 TFPI TGFBR3 TGFBR3L THOC5
THOP1 THTPA THUMPD1 TIAM1 TINF2 TJP3 TLDC2 TM4SF5 TMC2 TMC7 TMEM129 TMEM184A TMEM219 TMEM233 TMEM236 TMEM25 TMEM40 TMEM80 TMIGD2 TMOD1 TMPRSS9 TMTC1 TNFRSF10B TNFRSF13B TNFRSF17
TNFRSF19 TNFRSF8 TNFRSF9 TNNC1 TNNC2 TNNT1 TNRC18 TNS2 TOPORS TPST2 TRABD2B TRDN TRIM34 TRIM63 TRIP10 TRPV2 TSPAN16 TTLL3 TUSC3 TWIST1 TXNRD2 UBOX5 UMOD UPB1 UPF1
UQCRC2 USE1 USHBP1 USP18 USP53 UTP6 VAMP1 VARS2 VCX VCX3A VCX3B VGLL4 VIT VMAC VPREB1 VPS13D WASF1 WDR35 WDR37 WDR81 WDTC1 WHR1 WIPF1 WRAP53 WRN
XKR8 XPNPEP2 ZAR1L ZBTB8A ZC3H7A ZCCHC4 ZFAND5 ZFHX3 ZFP57 ZG16 ZMYM2 ZNF106 ZNF232 ZNF266 ZNF317 ZNF441 ZNF500 ZNF91 ZRSR2 ZSCAN10
